TARP syndrome
Caenorhabditis elegans, Alliance of Genome Resources disease annotations

A syndrome characterized by talipes equinovarus, atrial septal defect, Robin sequence (micrognathia, cleft palate, and glossoptosis), and persistent left superior vena cava typically resulting in late prenatal or early postnatal mortality that has material basis in hemizygous mutation in the RBM10 gene on chromosome Xp11.3.

Identifier: DOID:0111780
Synonyms: Pierre Robin sequence-congenital heart defect-talipes syndrome; Pierre Robin syndrome-congenital heart defect-talipes syndrome; Pierre Robin syndrome with congenital heart malformation and clubfoot; RBM10-RELATED CONDITION; talipes equinovarus, atrial septal defect, Robin sequence, and persistence of left superior vena cava; talipes equinovarus-atrial septal defect-Robin sequence-persistence of the left superior vena cava syndrome
Parent terms: is a X-linked monogenic disease; is a clubfoot; is a congenital heart disease; is a Weissenbacher-Zweymuller syndrome
Evidence codes: IEA electronic annotation

Associated genes (1):
- rbm-5 (RNA-binding protein 5): implicated via orthology, IEA based on RBM10 (Hsa)
